Factor: CENPB (centromere protein B)
Species: Homo sapiens
Database: ChIP-Atlas target genes
Method: ChIP-seq peaks within 1 kb of the transcription start site, averaged over public experiments; at most 1,000 genes are listed

Genes ranked by mean peak score (1000):
PROS1, CEP135, SRRM2, CLCC1, GOLPH3, KCNH5, NCOA4, ACYP2, FAM168B, PEX2, LDB1, BFSP1, CCNB2, NCKAP1, SMIM10L1, PRH1-TAS2R14, HENMT1, RIPK2, RBM7, C11orf71, KHDRBS2, FANK1, PHF3, LRFN2, C8orf88,
SEC22C, PEX39, UBQLN1, JMJD1C, EFR3A, C14orf39, ANXA7, LRRK2, SLC25A32, DCAF13, NTAQ1, TMEM71, PHF20L1, HMGCLL1, SOCS5, RAB11FIP2, SQLE, ANKRD36C, LRRC58, PALS1, WAPL, TCP11L1, SECISBP2, L3HYPDH, JKAMP,
DNAJC9, DST, BEND6, THUMPD2, LCOR, ZNF25, CHAMP1, EBAG9, EXOC5, AP5M1, C15orf61, ARHGAP28, ASNS, TRAK2, STRADB, ZNF341, SLC35F5, COMMD8, DERL1, GTF2IRD2B, KIF21A, CCN3, PSMG2, CEP76, AZIN1,
MCM3, TMEM267, TRIM44, SENP8, MYO9A, MAPK1IP1L, AARD, LOC100287896, LIPT2, OSMR, EML4, LANCL2, DIRAS2, UNC13B, GSK3B, KLHDC1, CLK1, SLC36A4, RICTOR, PSMD12, GPHN, GARS1, ANKRD36, TBC1D31, CEP192,
ABRAXAS1, NKTR, TNFRSF11B, COLEC10, DENND2C, IKZF2, STAMBPL1, PTS, GCFC2, EIF2AK3, CDKL1, ZFP1, SLC25A24, ADK, DHRS7, DNAJC1, RPUSD1, CHTF18, C9orf40, ZSWIM5, TUSC1, ACBD6, ZNF337, LRRCC1, PLPP1,
ANKRD36B, ARL13B, DCP1B, MAP3K7CL, REEP3, NBN, PRKAR1A, PKIA, ARHGAP39, AFF1, ZNF451, TBC1D5, LIMS1, C1GALT1, SAV1, RELL1, ABCA5, ATL1, NANP, PHOSPHO2, CFAP210, PXT1, KCTD20, AMACR, DTWD2,
RABGEF1, SEC61B, ALG2, RTN1, RNF38, MXD1, AP3M1, L2HGDH, E2F6, DMAC2L, GPD2, WWP1, TYSND1, DDX59, ADAM10, RBM48, PEX1, STAM2, ODAD2, EPHA6, HACD1, TNPO1, ITGAV, LRIG2, ACADL,
COX18, CARNMT1, XPC, SNX16, LSM3, SESN1, CEP57L1, OSGIN2, PLAA, IFT74, XPO5, VDAC2, POLH, ZFAND4, RGS7, RANBP2, SGK3, UBE2E2, RMDN2, KCNA3, STX16, TUSC3, CAMSAP2, NOTCH2, RCAN2,
AGL, OLA1, ZNF239, STARD7, CACNA2D1, MIB1, ADIPOR2, SIK2, GRIK1, CRYBG3, BTF3L4, CEP63, ANAPC13, USP13, PGAP4, DORIP1, STEAP1, SRSF2, MFSD11, SEC31A, BICC1, FRMD6, NUP50, ZNRF2, GTF2A2,
MLYCD, KIF23, DNAJC10, BAG2, CCDC175, PAIP1, ITPRID2, ZNF706, MSRB3, CAPN7, TARS3, PELO, ITGA1, URI1, GCLC, SLC38A2, PRKG1, GPSM2, UGGT1, LSM14A, NAB1, SPAG16, PELI1, NKIRAS1, EIF2S2,
DYNLT2, ERMARD, DCBLD2, CCDC146, HNRNPLL, MRPS5, DEPTOR, SMAP1, APH1B, ACTR10, PRPF38B, SS18L2, NUDT4, SLC16A1, STK17A, PMS1, ORMDL1, USP25, SLC9B2, AGTPBP1, PRKRA, PJVK, PGM1, PSMD7, BMPR1B,
SGCB, EXOC6B, PRMT6, ASPH, CAMK2D, GHITM, THOC3, NCOA5, BHLHE40, ADPRH, GXYLT1, MTCH2, RASEF, OCIAD1, EFCAB13, DDAH1, RNF135, RAB6C, GPR180, RPL36AL, MGAT2, SYPL2, HERC4, BORCS5, ZNF697,
PNMA1, DYRK3, FAM181B, FAM111A, TCF12, RASAL2, SLC25A27, CYP39A1, CD2AP, PM20D2, GFPT1, RRM2B, DENND6A, CLTC, KTI12, ALDH18A1, ACO1, ZNF76, ZNF79, TRNT1, DNM1L, UBXN4, NME7, BLZF1, P4HA1,
COL19A1, TGFB2, ARHGAP12, SERTAD3, HEXA, TTLL4, PTPRD, MAGI3, DAG1, GNG12, DSCC1, TMBIM4, ETV3, WDR3, GDAP2, SLC44A1, SARAF, CABCOCO1, TFAM, TIGD2, FAM20B, PNP, TTC12, RMI1, HNRNPK,
ETNK1, DARS1, MRPS30, C4orf36, RNMT, PLCE1, MIMS1, CLASP2, CAAP1, ST3GAL6, SPATA9, RHOBTB3, ISOC1, PTPDC1, VPS45, RNF19A, SOS2, MIOS, EXD2, C3orf70, ZNF302, ADAM22, STAU2, EMB, STBD1,
APPBP2, ADO, FZD6, PPP2R5A, PCNX4, MYH7B, KCTD14, GSS, CTSC, CNTNAP3, NR1D2, THEM6, HYLS1, DPYSL3, RTKN2, ATOH7, ADRB2, ACOT2, HIF1A, PDE4DIP, ENTPD5, CBX1, BBOF1, PTPN13, SRGAP2C,
RUMY2, SPG7, EID2, TZMP1, UCK2, TAF15, LEPROT, LEPR, NINL, MAP4, CEP295, KCTD9, CDCA2, THAP10, LRRC49, HM13, MPPE1, SLC40A1, PPP1R12B, PLK2, CDK1, RAVER2, TMEM65, OXR1, NANS,
CTSZ, SLC22A15, RAB6A, FAM91A1, FAM171B, BANK1, PHTF1, SYT14, LAYN, ARMH4, ZNF639, TRAF6, RAG1, PDXDC1, NRIP1, PRPSAP1, RAPH1, MMP16, ARHGAP29, RORA, UMAD1, THNSL1, FBXO10, SHTN1, REL,
DPYD, MED30, CTSL, ALDH3A2, SLC11A2, COL7A1, AQP11, VAPA, TTC9C, HNRNPUL2, FIP1L1, ALMS1, SIRT1, SGMS2, IZUMO1, CPLANE1, STEAP2, PGM2, KRAS, RAD52, ZNF658, COX14, CNOT3, C1orf53, TSG101,
MAPKAPK5, RUFY1, MTAP, MPHOSPH10, MCEE, FER, DENND1B, TMTC3, KDM7A, FBXO30, CEP290, TPD52, SRD5A1, KCTD8, FJX1, UTP18, TRIM25, MBTD1, ALS2, SPIRE1, SANBR, ZNF438, NREP, ACTR2, OXSR1,
SP3, MYL12A, KPNA2, GNPNAT1, CYP51A1, TARS1, ZFPM2, XBP1, PKP4, LPCAT4, CPNE8, CCDC148, SPEF2, ALG10B, GNB4, TRAPPC4, RPS25, PDE7A, HERPUD2, EPC1, DDX17, TCERG1, GMNC, SLC12A2, XPR1,
TSEN15, PPP1R15B, NCOA7, WEE1, PLAAT1, RIGI, PPM1D, CD109, ACOT1, XRN2, TMX4, GNAL, STK10, RFX3, OCIAD2, PABIR1, INPP1, B3GALT1, TENT4A, DHCR24, ZMYND12, RSBN1L, PPCS, CCDC30, ARMH3,
SPATA6, PAAF1, COA4, ATP5F1E, MTR, DUSP12, SRD5A3, NBPF1, GBE1, FAM161B, COQ6, CCZ1B, MYO1D, ICE2, BTBD9, BAMBI, SENP6, RPS29, MAGI2, LRR1, IMPA1, ETHE1, ANKRD40, WNK1, SERTAD2,
TMEM17, KIF3A, ANKRD17, NAA38, LRRFIP2, CYB5D1, VCP, PTAR1, ERBIN, APOLD1, HECTD2, PYURF, PIGY, HERC3, CCDC112, SUCO, FKBP5, CCSER2, VAT1L, UTP23, SCAF8, MCC, EXPH5, E2F5, CZIB,
SMCHD1, AFF4, GSAP, SLC25A28, CD8A, YWHAG, TIA1, CDK14, APEH, RGS6, UGDH, TUT4, RALA, PIGX, CEP19, ACOT4, TMEM64, REXO2, PLK3, PARD6B, N4BP2, LDLRAD3, ATAD2, PPP1R13L, POLR1G,
PABPC1, AMZ2, PTPRM, POLG, CCN2, ZCCHC7, TMEM87B, PLEKHA1, SACK1D, EML6, ZBTB18, TMX1, PRKAB2, PCNA, FBXL20, DNAJA1, CHD1L, CDS2, APTX, TP53RK, SNX5, MGME1, FRYL, DPP8, COQ2,
PAF1, UTP4, SERP1, GTF2E2, EIF2A, DERPC, COLGALT2, CHTF8, RBKS, HACD3, BABAM2, VPS54, TAF1B, SLC2A13, SLAIN2, PTPN4, FANCE, SLC1A4, RNF139, RHBDD2, NFKB1, HCN1, RASA2, LRIG3, LEKR1,
COMMD3-BMI1, COMMD3, AP1AR, UGT8, TMCC1, SOX6, MTUS1, C11orf58, AMPH, UBR5, SIGMAR1, ORC2, ZNFX1, UBR2, CPOX, TBCA, JOSD1, IMP3, FZD3, ACTR5, UTS2B, TPM1, SGMS1, IGSF11, CCDC50,
ZNF566, URGCP, UBE2D4, SYT10, PITPNB, PRICKLE1, PAFAH1B2, ERAP1, DPP3, FEM1B, WDR43, UIMC1, PLEKHA8, MAP3K2, MANBA, RUMY3, ABCB1, TTC8, GNAI3, ACBD7, ZNF84, ZFYVE9, ZC4H2, CKS2, ADAMTS3,
ZNF248, UBE2E3, TRIM4, NFATC3, MCCC1, NFXL1, GSR, TXNDC16, GPR137C, CHST10, BLTP3A, ADAM23, SPSB2, DDX50, RAD23B, PLEKHA5, NT5C3A, ZFAND5, STX6, ST7, FIGN, FAM241A, TRIM14, PIK3C2B, HNRNPA3,
PLD1, KCNQ5, KANSL1L, TOP2B, STX7, OARD1, NFYA, MLH1, MAP4K3, FAM174A, EPM2AIP1, TMEM141, PPP1CB, DENND4A, DECR1, DDX42, CCDC47, BMAL2, TBC1D17, SGTB, RAB10, NLN, MEA1, KLHDC3, AKT1S1,
PLCG1, MAPK8, CBR1, ANKH, KLF7, HIP1, EFEMP1, CFLAR, DHODH, RAB23, PSMA1, PDE3B, MTHFD2, ITSN2, STT3B, RPIA, BLOC1S4, ATP1B3, ZNF638, ZNF23, TTF2, SUMF2, FAM110B, BICD1, UBE2D1,
PARD3B, KIF5B, CEP85L, AVPI1, ATRNL1, PCLO, MYCL, ANXA4, TYMSOS, TYMS, PKP2, PFN2, OSER1, NIN, MARK1, ALOX5, ZNF326, NKAIN3, ZXDA, SNRPD2, QPCTL, LRRC8B, CACYBP, FASTKD4, MOV10,
DACT1, CNIH1, UNC80, SLC35D1, RAD50, MPC2, FAAP20, DCAF6, CBR3, ATL2, ALG9, ZNF680, RPL39L, PARP16, LSM1, LRATD2, DGKE, C17orf67, BAG4, TGFBR2, TSEN34, SLC6A9, RAC1, OTULIN, TRIM52,
TMEM8B, TINF2, ROGDI, RMDN1, HOMEZ, FAM221B, FABP5, WASHC5, THAP9, TCAIM, PDIA3, NSMCE2, GRAMD2B, EPB41L2, NCKAP5L, MYL12B, MIDN, MAP3K14, SETD9, PTP4A1, OCLN, MRPL48, MINPP1, FIGNL1, VRK2,
TMEM106B, TACC2, FAN1, FAM76B, CEP57, ZNF280D, TSNAXIP1, TRDMT1, TRA2B, SGPP1, RANBP10, PDIA5, HEBP1, EIF3F, CLIP4, ZNF181, PRKD3, WDR12, RIMKLB, CARF, FAM120AOS, FAM120A, DYNLT2B, PDCD6IP, PALS2,
LRRC8C, KMT5B, G3BP1, CEP78, CCDC169-SOHLH2, CCDC169, SBDS, JAGN1, GPR157, CENPBD1P, CA2, AKAP9, ZNF214, ZCWPW2, NLRP14, CHGB, AZI2, ABHD12, KDM5B, EED, ARAP2, ZNF846, IPO13, GPCPD1, ZNF573,
SMPDL3A, SLC35E2A, MRPL42, HDAC4, CGGBP1, C3orf38, RUSC2, FAM131A, DGLUCY, AP3M2, ANKRD52, TOP2A, TMEM229B, PLEKHH1, NMI, NBEAL1, LOC389831, HDDC2, CDC7, AGO3, PEX7, CRELD1, ANXA2, TNFRSF21, TMC7,
STK17B, SLC35A5, PTBP1, PDSS1, CCNG2, ATG3, YWHAZ, TMEM258, RPLP1, RABL2B, PIK3CA, NRG1, ITGB1, IMPA2, FEN1, CAMK4, RPL14, RNF130, NRBP1, FN1, CDS1, USP32, PON2, DCAF10, TMEM237,
COL8A1, BCAR3, ARHGAP42, ALG6, AKR1A1, TMEM230, RGMB, LOXL3, FNDC3A, DOK1, POLD2, GSPT1, AKT3, SLC27A1, HNRNPU, NFYC, ZFAND3, ZBTB44, TOM1, PIGF, PHF21A, HFM1, CRIPT, CEP126, ARPP21
